Compound: Icilin
Species: Homo sapiens
Database: DSigDB
Evidence: ChEMBL activity

Targets (3):
- CYP2C19 (cytochrome P450 family 2 subfamily C member 19): Potency 6309.6 nM; AC50 6309.57 nM
- CYP2C9 (cytochrome P450 family 2 subfamily C member 9): AC50 1000.0 nM; Potency 1000.0 nM
- EHMT2 (euchromatic histone lysine methyltransferase 2): Potency 50118.7 nM; Potency 18887.6 nM
